Organism: Homo sapiens
Source: DSigDB
Evidence: approved drug, PubChem bioassay activity

Targets (1):
- F10 (coagulation factor X): Ki 0.00066 uM; Ki 0.0007 uM; IC50 0.0007 uM; IC50 0.0016 uM

Compound: Rivaroxaban
